Organism: Homo sapiens
Source: DSigDB
Evidence: ChEMBL activity

Targets (12):
- ALDH1A1 (aldehyde dehydrogenase 1 family member A1): Potency 398.1 nM; Potency 446.7 nM; Potency 794.3 nM; Potency 1000.0 nM
- ATAD5 (ATPase family AAA domain containing 5): Potency 16360.1 nM
- CYP1A2 (cytochrome P450 family 1 subfamily A member 2): AC50 12589.2 nM
- CYP2C19 (cytochrome P450 family 2 subfamily C member 19): AC50 10000.0 nM; Potency 10000.0 nM
- CYP2C9 (cytochrome P450 family 2 subfamily C member 9): AC50 19952.6 nM; Potency 19952.6 nM
- CYP3A4 (cytochrome P450 family 3 subfamily A member 4): AC50 3162.28 nM; Potency 3162.3 nM
- HIF1A (hypoxia inducible factor 1 subunit alpha): Potency 25118.9 nM
- HPGD (15-hydroxyprostaglandin dehydrogenase): Potency 19952.6 nM
- NFE2L2 (NFE2 like bZIP transcription factor 2): Potency 18356.4 nM
- NPSR1 (neuropeptide S receptor 1): Potency 19952.6 nM
- THPO (thrombopoietin): Potency 10000.0 nM
- TP53 (tumor protein p53): Potency 6309.6 nM; Potency 3162.3 nM

Compound: TPCK
